# regulation of sensory perception of pain

Organism: Rattus norvegicus
Source: Gene Ontology annotations
Aspect: biological process
Evidence codes: IBA biological aspect of ancestor; IDA direct assay; IEA electronic annotation; IMP mutant phenotype; ISO sequence orthology; ISS sequence or structural similarity

Any process that modulates the frequency, rate or extent of the sensory perception of pain, the series of events required for an organism to receive a painful stimulus, convert it to a molecular signal, and recognize and characterize the signal.

Genes annotated directly (16):
- Vcsa2 (variable coding sequence A2): involved in, IBA
- Mgll (monoglyceride lipase): involved in, ISS; ISO
- Gpr171 (G protein-coupled receptor 171): involved in, ISS; IEA; ISO
- Ccl3 (C-C motif chemokine ligand 3): involved in, ISS; ISO
- Il10 (interleukin 10): involved in, IMP PMID:29084866
- Pirt (phosphoinositide-interacting regulator of transient receptor potential channels): involved in, IBA
- Adora1 (adenosine A1 receptor): involved in, IEA; ISO
- Nmur2 (neuromedin U receptor 2): involved in, IDA PMID:12890516
- Zfhx2 (zinc finger homeobox 2): involved in, IEA; ISO
- Il10ra (interleukin 10 receptor subunit alpha): involved in, IMP PMID:28628078; IMP PMID:29084866
- Grin2d (glutamate ionotropic receptor NMDA type subunit 2D): acts upstream of or within, ISO
- Tmem100 (transmembrane protein 100): involved in, ISS; IBA; IEA; ISO
- LOC108352824 (SMR1 protein-like): involved in, IBA
- Smr3b (submaxillary gland androgen regulated protein 3B): involved in, IDA PMID:12835417; IBA
- Tafa4 (TAFA chemokine like family member 4): acts upstream of or within, ISO
- Acp3 (acid phosphatase 3): involved in, IBA; IEA; ISO

Genes annotated directly: involved in, ISO (6):
- Lrrc15 (leucine rich repeat containing 15)
- Fabp5 (fatty acid binding protein 5)
- Tac4 (tachykinin precursor 4)
- Tac1 (tachykinin, precursor 1)
- Oprpn (opiorphin prepropeptide)
- Grm1 (glutamate metabotropic receptor 1)

Further genes annotated to more specific terms (8):
- Grm5 (glutamate metabotropic receptor 5)
- Abcb1a (ATP binding cassette subfamily B member 1A)
- Mrgprx1 (MAS related GPR family member X1)
- Ccn3 (cellular communication network factor 3)
- Nmu (neuromedin U)
- Trpv1 (transient receptor potential cation channel, subfamily V, member 1)
- C3 (complement C3)
- Atpsckmt (ATP synthase c subunit lysine N-methyltransferase)

Identifier: GO:0051930
Parent terms: is a regulation of sensory perception
Regulates: regulates sensory perception of pain
Child terms with annotated genes: negative regulation of sensory perception of pain (4); positive regulation of sensory perception of pain (7)
